Organism: Candida tropicalis MYA-3404
Source: Gene Ontology annotations
Aspect: molecular function
Evidence codes: IEA electronic annotation

Genes annotated directly (1):
- HMT1: enables, IEA

GO term: protein-arginine omega-N monomethyltransferase activity
Catalysis of the addition of a methyl group to either of the unmethylated terminal nitrogen atoms (also called omega nitrogen) in peptidyl-arginine to form an omega-N-G-monomethylated arginine residue. The reaction is S-adenosyl-L-methionine + [protein]-L-arginine = S-adenosyl-L-homocysteine + [protein]-Nomega-methyl-L-arginine.
Identifier: GO:0035241
Synonyms: protein arginine omega-N monomethylase activity
Parent terms: is a protein-arginine N-methyltransferase activity
